microRNA set: RNF mutants show enhanced WNT signaling and proliferation
Species: Homo sapiens
Database: miEAA, miRPathDB Reactome mature

microRNAs (3):
hsa-miR-199a-5p, hsa-miR-374b-5p, hsa-miR-29c-3p
